Organism: Homo sapiens
Source: singleCellBase
Tissue: NA

Markers, PMID 31348891 (39):
FPR3, CD163, AIM2, IGSF6, FCRL5, MPEG1, CLEC9A, CD1E, DOK2, CD1C, LINC00582, CIBAR2, IL5RA, CD86, PLD4, IFNG-AS1, TASL, MSR1, PNOC, TREM2, CD209, PGLYRP2, P2RY13, CD48, AC104699.1,
FCGR1A, CD53, GPR34, CD180, LINC03232, LILRB2, CCR2, LRRC25, CCL3L1, FCRLA, CD300C, LILRB5, CAC2D3, CD300A

Cell type: I.immune, NA
Papers: Intra-and Inter-cellular Rewiring of Human Colon during Uicerative Colitis
